tRNA transcription by RNA polymerase III
Danio rerio, Gene Ontology annotations

The synthesis of transfer RNA (tRNA) from a DNA template by RNA polymerase III (Pol III), originating at a Pol III promoter.

Identifier: GO:0042797
Synonyms: tRNA transcription from Pol III promoter; tRNA transcription from RNA polymerase III promoter
Parent terms: is a transcription by RNA polymerase III; is a tRNA transcription
Aspect: biological process
Evidence codes: IBA biological aspect of ancestor

Genes annotated directly (1):
- polr3a (polymerase (RNA) III (DNA directed) polypeptide A): involved in, IBA
